L-histidine catabolic process
Xenopus tropicalis, Gene Ontology annotations

The chemical reactions and pathways resulting in the breakdown of L-histidine.

Identifier: GO:0006548
Synonyms: histidine breakdown; histidine catabolism; histidine degradation
Parent terms: is a amino acid catabolic process; is a aromatic amino acid catabolic process; is a imidazole-containing compound catabolic process; is a proteinogenic amino acid catabolic process
Aspect: biological process
Evidence codes: IBA biological aspect of ancestor; IEA electronic annotation

Genes annotated directly (5):
- hal (histidine ammonia-lyase, gene 1): acts upstream of or within, IEA
- uroc1 (urocanate hydratase 1): involved in, IBA
- hdc (histidine decarboxylase): involved in, IBA
- hal.2 (histidine ammonia-lyase, gene 2): acts upstream of or within, IEA | involved in, IBA
- amdhd1 (amidohydrolase domain containing 1): involved in, IBA
